Platelet distribution width 30110 raw
Homo sapiens, Enrichr library UK Biobank GWAS v1

Set type: genes mapped to variants associated with a trait
Resource: https://www.ukbiobank.ac.uk/tag/gwas/

Genes (572):
ABCB6, ABCD3, ABHD12, ACOXL, ACTN1, ACTN4, ACTR5, ADAP1, ADGRF1, ADGRF2P, ADGRF5, ADO, ADRB1, AGBL2, AGO2, AHI1, AKR1A1, ALDH6A1, ALDH8A1, ANKDD1A, ANKMY1, ANKRD28, ANKS1A, ANKZF1, AP1B1,
APOBR, ARHGAP15, ARHGAP42, ARHGEF12, ARHGEF15, ARK2N, ARMC3, ARPC2, ARRDC3, ASAP1, ATF7IP, ATG9A, ATXN2, AZGP1, BACE1, BANK1, BAZ2A, BCL6B, BCL7C, BCOR, BET1L, BHMT, BLK, BOP1, BRAT1,
BRD3, BRF1, BTBD2, BTBD7, BZW2, C1orf105, C2, C2CD5, C4BPA, C4BPB, CABLES1, CABP1, CAMKK2, CAMTA1, CAND1, CAPZA1, CAPZA2, CARMIL1, CCDC40, CCDC71L, CCDC81, CCL18, CCND3, CCNH, CD164,
CD226, CD2AP, CD68, CD9, CDKN2B, CFAP77, CIMAP1A, CLDN3, CLIC4, CLINT1, CLNS1A, CLPB, CNOT2, CNTN2, COA8, COBLL1, COL18A1, COL3A1, COL4A2, COL7A1, COPZ1, CPS1, CRKL, CRLF3, CSNK1G1,
CTDSP2, CTNNBIP1, CTSV, CUBN, CUX1, CYFIP1, CYP2D6, CYRIA, DAZAP2, DCAF12, DCAF15, DCAF5, DDHD1, DDO, DDR1, DENND2A, DENND2C, DEPDC7, DLC1, DLEU7, DLG3, DLK1, DNM1, DNM1L, DNM3,
DOCK10, DOCK3, DOCK5, DOCK7, DOCK8, DOK2, DPP8, DSE, DSTYK, EDN3, EDNRA, EED, EGF, EGFR, EHD3, EIF2AK4, EIF2B3, EIF3L, EIF4A3, ELMO1, ENPP5, ENTPD1, EPB41, EPC1, EPHX1,
ERG, ETV5, EWSR1, EXD1, EXOC3L2, EXOC3L4, EXOC6, FAAH2, FABP6, FAM107B, FAM120AOS, FAM171A2, FAM182B, FAM53B, FAR2, FBXL18, FBXW9, FCER1G, FDFT1, FGD3, FLOT1, FN3K, FOLH1, FOXA3, FOXO3,
FOXO4, FXYD5, FYB1, GAGE1, GALNT2, GAPVD1, GAS6, GATAD2A, GCSAML, GFI1, GFI1B, GGNBP1, GJA4, GJB3, GNAT3, GOLGA6D, GP5, GP6, GRK5, GRN, GRTP1, GSE1, GSK3B, H1-10, H1-6,
H2BC11, HAVCR1, HDAC7, HDAC9, HEATR1, HEMGN, HERC1, HFE, HIVEP2, HLA-DOA, HLA-DRA, HMGA1, HSF2, HTR3D, HYAL1, IGF1R, IMPG2, ING5, INPP4B, IQCF6, IQGAP2, IRS1, IRS2, ITGA1, ITGA2B,
ITGA9, ITGB1, JADE2, JCAD, JMJD1C, JMY, KALRN, KCND3, KCNE4, KCNMB2, KCNN4, KCTD20, KIAA0232, KIF16B, KIF27, KIF2A, KIF3C, KIF9, KLF7, KLF9, KLHL25, KNL1, KPNA7, LAMA5, LAMB2,
LHFPL2, LIG3, LIN54, LMAN1L, LMAN2, LNX2, LPIN1, LPL, LPP, LRCH1, LRFN4, LRP1, LRRC15, LRRFIP2, LRRK2, LSM4, LYN, MACO1, MAFB, MAGEH1, MAMLD1, MAP2K7, MAP4, MAST2, MAU2,
MAVS, MECOM, MED26, MEF2C, MEIS1, MEMO1, MIA2, MICA, MICALL1, MLXIPL, MOV10, MOV10L1, MROH9, MSRA, MTPN, MTSS1, MYCT1, MYH13, MYO1G, MYO9B, MYRF, NAA25, NCK1, NCK2, NCKAP5L,
NCOR2, NDUFAF6, NDUFV2, NEK2, NELFCD, NHERF2, NINJ2, NOSTRIN, NPEPL1, NRDC, NRF1, NRIP1, NRSN1, NUMB, NUP210L, NUP35, NVL, NXN, NXNL2, NYAP1, OR10X1, OR14C36, OR2M5, OR4A47, OR4A5,
OR4C12, OR4C15, OR8H3, OSER1, P2RY2, P3H2, PABIR1, PACS1, PACSIN2, PAGE3, PALM2AKAP2, PANK2, PDE5A, PDE8A, PDIA5, PDS5B, PEAR1, PGBD2, PHACTR3, PHLDA2, PI4KA, PIAS4, PIK3R3, PITX1, PLCB1,
PLCG2, PLEC, PLEK, PLEKHA6, PLEKHD1, PLEKHO2, PLS3, PMPCB, POLR3H, PPARG, PPL, PPP1R9B, PPP4R1, PRC1, PREX1, PRKRIP1, PRM3, PRRC2C, PRTFDC1, PRUNE2, PSD3, PTBP1, PTCH2, PTGES3L-AARSD1, PTP4A2,
PTPN11, PTPN6, PTPRC, PVR, PWWP2A, PXK, PYGB, QKI, RAB11A, RAB11FIP3, RAB1A, RAB27B, RALB, RARB, RAVER2, RBM38, RHCE, RHOF, RILPL2, RIN2, RIN3, RNF145, RNF212B, RP1L1, RPA2,
RPN1, RPP14, RREB1, RSF1, RSPH6A, RSRC2, RSU1, S1PR3, SACM1L, SAMD14, SAV1, SBF2, SBNO1, SCAF8, SCN11A, SCTR, SDCCAG8, SDHAF4, SEC14L3, SEPTIN11, SEPTIN5, SEPTIN8, SEPTIN9, SERPINE1, SERPINE2,
SETD2, SH2B3, SH2D6, SH3TC2, SIN3A, SKI, SKIC2, SLC12A7, SLC16A9, SLC22A31, SLC25A11, SLC35B4, SLC39A8, SLC43A3, SLC44A2, SLC4A7, SLC51A, SLC66A3, SLC71A3P, SLFN14, SMAP1, SMAP2, SMARCC1, SNX1, SNX12,
SOCS1, SPIC, SPIN3, SPIN4, SPMIP11, SPMIP7, SPTA1, SPTB, SRP9, SRPX2, SRRM1, SSBP3, ST3GAL4, STARD8, STIM1, STK38, STON2, STRN, STYXL1, SUFU, SUPT20H, SVEP1, SWAP70, SYK, SYTL4,
TAGLN2, TAOK1, TBC1D8, TBCA, TC2N, TCF12, TCF20, TEAD3, TEC, TENT5C, TESK2, TGS1, THRB, TLCD4-RWDD3, TLK1, TM4SF18, TMEM116, TMEM131L, TMEM161B, TMEM163, TMEM17, TMEM273, TMEM98, TMPRSS6, TNFSF13B,
TNKS, TNRC6A, TNRC6B, TOE1, TP53INP1, TPM1, TPM2, TPM3, TPM4, TRAF2, TRAFD1, TRAIP, TRANK1, TRIB1, TRIM26, TRIM48, TRMO, TRPM3, TSC22D2, TSC22D4, TSPAN2, TSPAN9, TTC13, TTC27, TTYH3,
TUBA1C, TUBB1, TXK, U2SURP, UBE2O, UBL7, UBQLN2, UBXN7, USP1, USP24, USP7, VAMP5, VAV1, VAV2, VEGFA, VMP1, VPS9D1, WAS, WBP2NL, WDCP, WDR48, WIPF1, WWOX, XKR6, YARS2,
ZDHHC14, ZFP57, ZFPM1, ZFPM2, ZKSCAN1, ZMAT3, ZMIZ1, ZNF211, ZNF276, ZNF280D, ZNF333, ZNF367, ZNF484, ZNF521, ZNF530, ZNF584, ZNF695, ZNF710, ZPR1, ZSWIM5, ZXDA, ZZEF1
